Set: insulin
Species: Homo sapiens
Database: Harmonizome dataset GAD Gene-Disease Associations
Set type: disease
Association: gene-disease associations curated from genetic association studies
Measurement: genetic association by data aggregation from genome-wide association and other genetic association studies

Genes (117):
FZD4, LEPR, IRS2, IRS1, EPHB2, FLVCR1, NT5DC1, PRKN, WLS, CAPZB, ADIPOR2, RBM19, ADIPOQ, SORCS2, AMPD1, KCNK3, KIF26B, GDPD4, SLTM, EIPR1, BCAT1, SYN3, RUNX2, AMY2A, F9,
TRRAP, ADRB3, NACC2, DAB2, SLC2A10, SH3RF1, KIF1B, GPA33, ANK1, SUPT3H, AMY1A, AHSG, CDH23, PTPRD, NRG1, LIPC, INPP1, VRK2, PALLD, WWOX, ADAM10, SCAI, HMMR, CAPN10, TNRC6B,
PITRM1, LIN7B, WIPF1, SCN9A, PPARGC1A, IKZF2, RALGPS2, ANGPTL1, ULK4, ITPR1, RNF217, ITGBL1, PCSK1, NOS3, MINDY2, ME3, FDX1, KRT71, MBOAT1, DNAJC15, STAT4, SCARB1, NIBAN1, ACOX1, FYN,
PANK1, FAT3, ADIPOR1, AIG1, LRP1B, MAP2, LRRC4C, ITPR2, CYP2U1, DMD, HHLA2, PPARG, ENPP1, ZNF286B, SERPINE1, CCBE1, IDE, ACBD6, AGPS, LEP, FFAR1, AMY2B, HOMER3, SASH1, ALK,
PFKP, UCP2, AMY1B, PRKG1, ASB7, THRB, ASTN2, PHTF2, CCDC88C, PTPN12, KALRN, LRRTM4, TNF, TAFA2, FABP2, CFAP100, HERPUD2
